Organism: Mus musculus
Source: Gene Ontology annotations
Aspect: biological process
Evidence codes: IDA direct assay; IEA electronic annotation; ISO sequence orthology

Genes annotated directly (1):
- Sema5a (sema domain, seven thrombospondin repeats (type 1 and type 1-like), transmembrane domain (TM) and short cytoplasmic domain, (semaphorin) 5A): involved in, IDA PMID:15218527; ISO; IEA

GO term: signal clustering
Grouping of multiple copies of a signal at a cellular location. May promote receptor clustering and alter the signal transduction response.
Identifier: GO:1990256
Parent terms: is a regulation of signal transduction
